# protein localization to kinetochore

Organism: Aspergillus nidulans FGSC A4
Source: Gene Ontology annotations
Aspect: biological process
Evidence codes: IBA biological aspect of ancestor; IEA electronic annotation

Any process in which a protein is transported to, or maintained at, the kinetochore.

Genes annotated directly (2):
- ANIA_05221 (kinetochore-microtubule binding complex subunit SPC105): involved in, IBA
- bimG: involved in, IEA

Identifier: GO:0034501
Synonyms: protein localisation to kinetochore
Parent terms: is a protein localization to chromosome, centromeric region; is a protein localization to condensed chromosome
